desmosome
Xenopus tropicalis, Gene Ontology annotations

A cell-cell junction in which: on the cytoplasmic surface of each interacting plasma membrane is a dense plaque composed of a mixture of intracellular anchor proteins; a bundle of keratin intermediate filaments is attached to the surface of each plaque; transmembrane adhesion proteins of the cadherin family bind to the plaques and interact through their extracellular domains to hold the adjacent membranes together by a Ca2+-dependent mechanism.

Identifier: GO:0030057
Synonyms: macula adherens; spot desmosome
Parent terms: is a cell-cell junction
Child terms with annotated genes: outer dense plaque of desmosome (2); inner dense plaque of desmosome (2)
Aspect: cellular component
Evidence codes: IBA biological aspect of ancestor; IEA electronic annotation

Genes annotated directly (3):
- dsg1 (desmoglein 1): located in, IEA | is active in, IBA
- dsg2 (desmoglein 2): located in, IEA | is active in, IBA
- dsc3 (desmocollin 3): located in, IEA | is active in, IBA

Genes annotated directly: located in, IEA (7):
- cdh2 (cadherin 2)
- klhl24 (kelch like family member 24)
- pkp1 (plakophilin 1)
- pkp2 (plakophilin 2)
- pnn (pinin, desmosome associated protein)
- ppl (periplakin)
- xirp1 (xin actin binding repeat containing 1)

Further genes annotated to more specific terms (2):
vcl, actn1
